congenital hydrocephalus 1
Mus musculus, Alliance of Genome Resources disease annotations

A congenital hydrocephalus that has material basis in homozygous mutation in the CCDC88C gene on chromosome 14q32.

Identifier: DOID:0070682
Synonyms: HYC1; nonsyndromic hydrocephalus, autosomal recessive 1
Parent terms: is a autosomal recessive disease; is a congenital hydrocephalus
Evidence codes: IEA electronic annotation

Associated genes (1):
- Ccdc88c (coiled-coil domain containing 88C): implicated via orthology, IEA based on CCDC88C (Hsa)
